Organism: Homo sapiens
Source: miEAA, miRTarBase mature

microRNAs (24):
- hsa-miR-1827
- hsa-miR-1911-3p
- hsa-miR-1972
- hsa-miR-2682-5p
- hsa-miR-34a-5p
- hsa-miR-34b-5p
- hsa-miR-34c-5p
- hsa-miR-3612
- hsa-miR-3689d
- hsa-miR-4443
- hsa-miR-449a
- hsa-miR-449b-5p
- hsa-miR-449c-5p
- hsa-miR-6134
- hsa-miR-650
- hsa-miR-6750-5p
- hsa-miR-6822-5p
- hsa-miR-6825-5p
- hsa-miR-6851-5p
- hsa-miR-6880-5p
- hsa-miR-7106-5p
- hsa-miR-765
- hsa-miR-7847-3p
- hsa-miR-877-3p

microRNA set: HIRIP3
